Gene list: Elaioplast
Species: Homo sapiens
Database: Harmonizome dataset COMPARTMENTS Text-mining Protein Localization Evidence Scores 2025
Description: A leucoplast in which oil is stored. (Gene Ontology, GO_0009545)
Link: http://amigo.geneontology.org/amigo/term/GO:0009545
Set type: cellular component
Association: protein-cellular component associations from automated text-mining of biomedical literature
Measurement: association by text-mining

Genes (183):
SERP2, ENTPD4, IDI2, BRMS1L, UGP2, PRPF19, PRH1, PRH2, SAMHD1, ACSL1, DET1, ABCG1, AP1M2, BLVRB, MYB, GALE, IDI1, LSM4, IL4I1, FBN1, API5, ANKZF1, DAZ3, R3HCC1L, HADHB,
OSCP1, TIMM17A, DAZ2, GLIS3, EFEMP1, TALDO1, TKTL2, ASS1, ECHS1, GGPS1, ATOX1, YME1L1, TKTL1, TDG, TKT, GUSB, ACSL3, SAR1A, TUBG1, CA8, YY2, HRK, PHGDH, HMGA1, ACSL4,
MRPL11, KIN, GGH, FAR2, PROC, ACSL6, PREB, LOC102724560, AHCYL2, CSTF3, TMPRSS13, KHDRBS2, FBN2, UBQLN3, SAMM50, MLF1, SCAMP1, BFSP2, BBX, HSPD1, HEMK2, UBASH3B, BCO2, TM7SF2, TSPAN32,
SERINC3, TEX11, REXO2, AGPAT1, BCKDHA, HSPA14, EIF5A2, ANAPC11, ACLY, SP3, MDN1, DENND2B, SEC23B, UBL4A, CLPS, SEC23A, PTCH1, SMG7, PDCL, LACC1, H6PD, VDAC1, MDH2, PLEKHF1, LTN1,
PDSS1, CPOX, LOX, GCAT, NKD1, CASZ1, OXSM, ARHGDIA, AHCYL1, HFM1, SP100, DPP8, SLC25A28, DPP9, GPT2, CCZ1B, BCO1, CHMP1B, UBQLN4, TTPA, EIF5AL1, MARS1, CST4, CRY1, UROD,
AGPAT2, KDM4D, CCNB3, SNRK, HSPE1, RGS21, OPN1LW, TFDP3, FA2H, MSH5, GLRX5, CHMP1A, MOGAT1, HSPA4, GOLT1A, PLAT, RGS8, RGS17, RGS20, CD1E, STIL, PTCH2, RGS11, CD1B, ALAD,
EIF4G2, RGS18, RGS12, GABARAP, SNPH, MSMB, SYCP2, NOP10, RGS10, MSH4, RGS6, HSPA1B, RGS5, SEC16A, CKAP2, ACOX1, RGS16, HSPA6, RGS7, CPB1, ETF1, TUBA3E, TUBAL3, RHOT2, AGL,
MYRF, CSTB, SGPL1, KIR2DS2, RGS19, STIP1, BSCL2, FBF1
